Organism: Homo sapiens
Source: Enrichr library BioPlanet 2019
Set type: genes taking part in a curated pathway
Resource: https://tripod.nih.gov/bioplanet/

Genes (29):
CALML3 PDE6G GUCA1A GRK1 CALM1 GRK7 RHO RGS9 CALML6 CALM2 GUCY2D ARRB2 SLC24A1 PDE6A GNB1 CNGA1 PDE6B GNAT2 CALML5 GNAT1 ARRB1 GUCY2F RCVRN GUCA1C CALM3
GNGT1 GUCA1B GNAT3 CNGB1

Gene set: Phototransduction
